Organism: Drosophila melanogaster
Source: FlyBase phenotype annotations (phenotypic class, or the anatomical structure affected)
Aspect: phenotypic class

Genes whose perturbation gives this phenotype (7):
- Vha100-1 (Vacuolar H[+] ATPase 100kD subunit 1): Vha100-1<2> (adult stage, somatic clone) PMID:29742016; Vha100-1<1> (adult stage, somatic clone) PMID:29742016
- Pink1 (PTEN-induced putative kinase 1): Pink1<5> PMID:26597171; Pink1<B9> PMID:26597171
- Balat (Beta-alanine transporter): Balat<1> (adult stage) PMID:28806173
- Vha68-1 (Vacuolar H[+] ATPase 68kD subunit 1): Vha68-1<1> (adult stage, somatic clone) PMID:29742016
- DJ-1alpha (DJ-1alpha): DJ-1α<Δ72> PMID:26597171
- dj-1beta (dj-1beta): dj-1β<Δ93> PMID:26597171
- ss (spineless): ss<sin> PMID:29251595

Phenotype: abnormal visual perception
Phenotype that is any abnormality in sensory perception of light stimulus (GO:0050953). 'sensory perception of light stimulus' is defined as: 'The series of events required for an organism to receive a sensory light stimulus, convert it to a molecular signal, and recognize and characterize the signal. This is a neurological process.'
Identifier: FBcv:0004000
Synonyms: visual perception defective
Parent terms: is a abnormal sensory perception
